Organism: Sus scrofa
Source: Gene Ontology annotations
Aspect: biological process
Evidence codes: IBA biological aspect of ancestor; IEA electronic annotation

Genes annotated directly (3):
- NUF2 (NUF2 component of NDC80 kinetochore complex): involved in, IBA
- SMC4 (structural maintenance of chromosomes 4): involved in, IBA
- SGO1 (shugoshin 1): involved in, IEA

Further genes annotated to more specific terms (42):
A0A5G2R093, BAG6, C1H14orf39, C1orf146, DCAF13, DMC1, ESPL1, F1RX69, FANCD2, FBXO47, GOLGA2, HORMAD1, HORMAD2, IHO1, KASH5, MAJIN, MASTL, MEI4, MEIKIN, MEIOB, MEIOC, MND1, NDC80, PSMC3IP, PTTG1,
SGO2, SHOC1, SKA1, SKA2, SKA3, SPATA22, SUN1, SYCE1, SYCE1L, SYCE2, SYCE3, SYCP1, TERB1, TERB2, TEX11, TEX12, TRIP13

GO term: meiotic chromosome segregation
The process in which genetic material, in the form of chromosomes, is organized into specific structures and then physically separated and apportioned to two or more sets during M phase of the meiotic cell cycle.
Identifier: GO:0045132
Parent terms: is a nuclear chromosome segregation; is a meiotic cell cycle process; part of meiotic nuclear division
Child terms with annotated genes: male meiosis chromosome segregation (2); female meiosis chromosome segregation (1); homologous chromosome segregation (35); meiotic chromosome separation (1); meiotic spindle assembly (7)
